Relations of Homo sapiens ZNF70 in MSigDB transcription factor motif sets, through Pathway Commons

ZNF70 has its expression controlled by ELK1; ETS1; GTF3A; HNF4A; NHLH1; NR1H4.